# GO0032731 positive regulation of interleukin 1 beta production

Organism: Rattus norvegicus
Source: miEAA, miRWalk GO mature

microRNAs (1):
rno-miR-23b-3p
